cellular response to light intensity (GO:0071484)
Arabidopsis thaliana, miEAA, GO Annotations indirect mature

microRNAs (3):
ath-miR398c-3p, ath-miR398b-3p, ath-miR398a-3p
